# Endothelial cell, Lung

Organism: Mus musculus
Source: CellMarker 2.0
Tissue: Lung
Condition: normal

Marker genes (162):
- Vim (vimentin): single-cell sequencing (PMID 26600239)
- Kdr (kinase insert domain protein receptor): review (PMID 30427276); single-cell sequencing (PMID 26600239, 29590628)
- Il2rg: single-cell sequencing (PMID 26600239)
- Fli1: single-cell sequencing (PMID 26600239)
- Arhgef15: single-cell sequencing (PMID 26600239)
- Kit: single-cell sequencing (PMID 26600239)
- Trp53i11: single-cell sequencing (PMID 26600239)
- Rasip1: single-cell sequencing (PMID 26600239)
- Pde4b: single-cell sequencing (PMID 26600239)
- Plvap: experiment (PMID 32091393); single-cell sequencing (PMID 26600239)
- Ablim1: single-cell sequencing (PMID 26600239)
- Clec14a: single-cell sequencing (PMID 26600239, 29590628)
- BC028528: single-cell sequencing (PMID 26600239)
- Itga6: single-cell sequencing (PMID 26600239)
- Adgre5: reported as Cd97; single-cell sequencing (PMID 26600239)
- Cobll1: single-cell sequencing (PMID 26600239)
- Scn3b: single-cell sequencing (PMID 26600239)
- Elk3: single-cell sequencing (PMID 26600239)
- Tmem88: single-cell sequencing (PMID 26600239)
- Srgn: single-cell sequencing (PMID 26600239)
- Scarb1: single-cell sequencing (PMID 26600239)
- Agfg1: single-cell sequencing (PMID 26600239)
- Garre1: reported as 4931406P16Rik; single-cell sequencing (PMID 26600239)
- Gimap1: single-cell sequencing (PMID 26600239)
- Fxyd5: single-cell sequencing (PMID 26600239)
- Tspan13: single-cell sequencing (PMID 26600239)
- Cdh5: experiment (PMID 33057196, 33705684, 34030460, 35057792); review (PMID 30427276); single-cell sequencing (PMID 26600239, 29590628)
- Jup: single-cell sequencing (PMID 26600239)
- Cldn5: experiment (PMID 33057196, 34030460); single-cell sequencing (PMID 26600239)
- Cemip2: reported as Tmem2; single-cell sequencing (PMID 26600239)
- Flt4: single-cell sequencing (PMID 26600239)
- Bcl6b: single-cell sequencing (PMID 26600239)
- Cavin1 (caveolae associated 1): reported as Ptrf; single-cell sequencing (PMID 26600239)
- Ctla2a: single-cell sequencing (PMID 26600239)
- Esam: single-cell sequencing (PMID 26600239)
- Luzp1: single-cell sequencing (PMID 26600239)
- Ramp2: single-cell sequencing (PMID 26600239)
- Rhoj: single-cell sequencing (PMID 26600239)
- Fgd5 (FYVE, RhoGEF and PH domain containing 5): single-cell sequencing (PMID 26600239)
- Ppp1r16b (protein phosphatase 1, regulatory subunit 16B): single-cell sequencing (PMID 26600239)
- Snrk: single-cell sequencing (PMID 26600239)
- Mest: review (PMID 30427276); single-cell sequencing (PMID 26600239)
- Gata2: single-cell sequencing (PMID 26600239, 29590628)
- Tie1 (tyrosine kinase with immunoglobulin-like and EGF-like domains 1): single-cell sequencing (PMID 26600239)
- Pecam1: experiment (PMID 31744834, 33541093, 33705684)
- Txnip: single-cell sequencing (PMID 26600239)
- Gmfg: single-cell sequencing (PMID 26600239)
- Ldb2: single-cell sequencing (PMID 26600239)
- Dpysl3: single-cell sequencing (PMID 26600239)
- Gimap5: single-cell sequencing (PMID 26600239)
- Pcdh17: single-cell sequencing (PMID 26600239)
- Ptprb: single-cell sequencing (PMID 26600239)
- Gata4 (GATA binding protein 4): experiment (PMID 32916216)
- Sox17: experiment (PMID 33599610)
- Slc43a3: single-cell sequencing (PMID 26600239)
- Piezo2: single-cell sequencing (PMID 26600239)
- Cpne8: single-cell sequencing (PMID 26600239)
- AC161518.1: single-cell sequencing (PMID 26600239)
- Tek: single-cell sequencing (PMID 26600239)
- Sgk1: single-cell sequencing (PMID 26600239)
- Pcdh12: single-cell sequencing (PMID 26600239)
- Mmrn2: single-cell sequencing (PMID 26600239)
- Myzap: single-cell sequencing (PMID 26600239)
- Nup210 (nucleoporin 210): single-cell sequencing (PMID 26600239)
- Egfl7: single-cell sequencing (PMID 26600239)
- Tex: experiment (PMID 33599610)
- Grap: single-cell sequencing (PMID 26600239)
- Adgrf5: reported as Gpr116; single-cell sequencing (PMID 26600239)
- Arap3: single-cell sequencing (PMID 26600239)
- Lmo2: single-cell sequencing (PMID 26600239)
- Stard4: single-cell sequencing (PMID 26600239)
- Smad1: single-cell sequencing (PMID 26600239)
- Afdn (afadin, adherens junction formation factor): reported as Mllt4; single-cell sequencing (PMID 26600239)
- Klhl4: single-cell sequencing (PMID 26600239)
- Calcrl: review (PMID 30427276); single-cell sequencing (PMID 26600239)
- Cav2: single-cell sequencing (PMID 26600239)
- AL662804.1: single-cell sequencing (PMID 26600239)
- Scarf1 (scavenger receptor class F, member 1): single-cell sequencing (PMID 26600239)
- Col4a1: single-cell sequencing (PMID 26600239)
- Nherf2: single-cell sequencing (PMID 26600239)
- Edn1: single-cell sequencing (PMID 29590628)
- Cd36: single-cell sequencing (PMID 26600239)
- F11r: single-cell sequencing (PMID 26600239)
- Arap2: single-cell sequencing (PMID 26600239)
- Emcn: experiment (PMID 30604742); review (PMID 30427276); single-cell sequencing (PMID 26600239)
- Cd200: single-cell sequencing (PMID 26600239)
- Rgcc: single-cell sequencing (PMID 26600239)
- Gap43: single-cell sequencing (PMID 26600239)
- Ephb4 (Eph receptor B4): single-cell sequencing (PMID 26600239)
- Gask1b: reported as Fam198b; single-cell sequencing (PMID 26600239)
- Arhgap31: single-cell sequencing (PMID 26600239)
- S100a10: single-cell sequencing (PMID 26600239)
- Gchfr (GTP cyclohydrolase I feedback regulator): single-cell sequencing (PMID 26600239)
- Ly6e (lymphocyte antigen 6 family member E): single-cell sequencing (PMID 26600239)
- Prkch: single-cell sequencing (PMID 26600239)
- Epas1 (endothelial PAS domain protein 1): single-cell sequencing (PMID 26600239)
- Icam2: experiment (PMID 31233341)
- Clec1a: single-cell sequencing (PMID 26600239)
- Guk1: single-cell sequencing (PMID 26600239)
- Cyyr1: single-cell sequencing (PMID 29590628)
- Lxn: single-cell sequencing (PMID 26600239)
- Fkbp1a: single-cell sequencing (PMID 26600239)
- Mfng: single-cell sequencing (PMID 26600239)
- Aplnr: single-cell sequencing (PMID 26600239)
- AC148011.4: single-cell sequencing (PMID 26600239)
- Krt19: experiment (PMID 32295886)
- Clic5: single-cell sequencing (PMID 29590628)
- 2810025M15Rik: single-cell sequencing (PMID 26600239)
- Cd34: experiment (PMID 32091393, 32916216); single-cell sequencing (PMID 26600239)
- Itga2: single-cell sequencing (PMID 26600239)
- Acvrl1: single-cell sequencing (PMID 26600239)
- Myct1: single-cell sequencing (PMID 26600239)
- Casz1: single-cell sequencing (PMID 26600239)
- Hey1: single-cell sequencing (PMID 26600239)
- Kctd12b: single-cell sequencing (PMID 26600239)
- Ptprm: single-cell sequencing (PMID 26600239)
- Pecaml: experiment (PMID 32929989)
- Stab2: experiment (PMID 32916216)
- Adam15: single-cell sequencing (PMID 26600239)
- Gimap6: single-cell sequencing (PMID 26600239)
- Rnf122: single-cell sequencing (PMID 26600239)
- Tal1: experiment (PMID 34193535)
- Mid2: single-cell sequencing (PMID 26600239)
- Lypd2: experiment (PMID 32295886)
- Rtl8b: reported as Cxx1b; single-cell sequencing (PMID 26600239)
- Tmem100: experiment (PMID 32059779)
- Tm4sf1 (transmembrane 4 superfamily member 1): single-cell sequencing (PMID 26600239)
- Flt1: single-cell sequencing (PMID 26600239)
- Edil3: single-cell sequencing (PMID 26600239)
- Rtl8a: reported as Cxx1a; single-cell sequencing (PMID 26600239)
- Nostrin: single-cell sequencing (PMID 26600239)
- Crip2: single-cell sequencing (PMID 26600239)
- Clec9a: single-cell sequencing (PMID 26600239)
- Ica1: single-cell sequencing (PMID 26600239)
- Tjp1 (tight junction protein 1): single-cell sequencing (PMID 26600239)
- Npdc1: single-cell sequencing (PMID 26600239)
- Dleu7: experiment (PMID 32295886)
- Ahr: single-cell sequencing (PMID 26600239)
- Cd93: single-cell sequencing (PMID 26600239)
- S100a16 (S100 calcium binding protein A16): single-cell sequencing (PMID 26600239)
- Gpihbp1: experiment (PMID 32091393); single-cell sequencing (PMID 26600239)
- Ace: single-cell sequencing (PMID 26600239)
- Ppm1f: single-cell sequencing (PMID 26600239)
- Tnfaip8l1: single-cell sequencing (PMID 26600239)
- Smtn (smoothelin): single-cell sequencing (PMID 26600239)
- Thsd1: single-cell sequencing (PMID 26600239)
- Arhgap18: single-cell sequencing (PMID 26600239)
- Scn7a: single-cell sequencing (PMID 26600239)
- Copg2: single-cell sequencing (PMID 26600239)
- Ecscr: single-cell sequencing (PMID 26600239)
- Lyve1: experiment (PMID 34253926)
- Jcad: reported as 9430020K01Rik; single-cell sequencing (PMID 26600239)
- Plekha1: single-cell sequencing (PMID 26600239)
- Gimap4 (GTPase, IMAP family member 4): single-cell sequencing (PMID 26600239)
- Rasgrp3: single-cell sequencing (PMID 26600239)
- Nos3: single-cell sequencing (PMID 26600239)
- Efna1: single-cell sequencing (PMID 26600239)
- Tspan7: single-cell sequencing (PMID 29590628)
- Cav1: review (PMID 30427276); single-cell sequencing (PMID 26600239)
- Ets1: single-cell sequencing (PMID 26600239, 29590628)
- Wnt2: experiment (PMID 32916216)
- Ankrd37: single-cell sequencing (PMID 26600239)

Cell Ontology: CL:0000115
Papers: SINCERA: A Pipeline for Single-Cell RNA-Seq Profiling Analysis. PLoS computational biology 2015 (PMID 26600239) | Single-Cell Deconvolution of Fibroblast Heterogeneity in Mouse Pulmonary Fibrosis. Cell reports 2018 (PMID 29590628) | Building and Regenerating the Lung Cell by Cell. Physiological reviews 2019 (PMID 30427276) | Single cell RNA analysis identifies cellular heterogeneity and adaptive responses of the lung at birth. Nature communications 2019 (PMID 30604742) | Postnatal Alveologenesis Depends on FOXF1 Signaling in c-KIT+ Endothelial Progenitor Cells. American journal of respiratory and critical care medicine 2019 (PMID 31233341) | Airway G-CSF identifies neutrophilic inflammation and contributes to asthma progression. The European respiratory journal 2019 (PMID 31744834) | Single-Cell Transcriptome Atlas of Murine Endothelial Cells. Cell 2020 (PMID 32059779) | Defining the role of pulmonary endothelial cell heterogeneity in the response to acute lung injury. eLife 2020 (PMID 32091393)
